# spleen vascular congestion

Organism: Mus musculus
Source: Mouse Genome Informatics, Mammalian Phenotype annotations of single-gene genotypes

obstruction of the normal flux of blood within the blood vessel network of the spleen

Genes whose perturbation gives this phenotype (3):
- Kras (Kras proto-oncogene, GTPase): Kras<tm4.1Bbd>/Kras<tm4.1Bbd> PMID:25359213
- Morf4l1 (mortality factor 4 like 1): Morf4l1<tm1Kto>/Morf4l1<tm1Kto> PMID:15798182
- Pecam1 (platelet/endothelial cell adhesion molecule 1): Pecam1<tm1Mak>/Pecam1<tm1Mak> PMID:15632011

Identifier: MP:0010020
Synonyms: congested spleen vasculature; splenic vascular congestion
Parent terms: is a abnormal spleen morphology; is a visceral vascular congestion
